right lung accessory lobe lobar bronchus mesenchyme
Mus musculus, Alliance of Genome Resources curated wild-type expression

Identifier: EMAPA:17983
Parent terms: is a right lung mesenchyme; is a lobar bronchus mesenchyme; part of right lung accessory lobe lobar bronchus
Aspect: anatomical structure

Genes expressed here (1):
- Kit (Kit proto-oncogene receptor tyrosine kinase): (TS21, RNA in situ) PMID:7521281
